Organism: Homo sapiens
Source: Enrichr library Enrichr Users Contributed Lists 2020
Set type: gene lists contributed by users
Resource: https://maayanlab.cloud/Enrichr

Genes (552):
COA5, TNFRSF19, HSP90AB3P, DDIT4L, MAGED1, GMPR, BRK1, TMEM222, NDFIP1, CPLX3, ANKRD6, HEXB, TCP1, PSMD6, RAB26, CWH43, GABARAPL1, DCUN1D4, RAD51AP2, GPSM2, SH3BGRL3, MAFB, KCNIP2, USP14, ACSL4,
SCUBE1, EIF4A2, MYOC, ATP6V0C, CYTH4, NIPSNAP3B, JPT1, SP8, SNX7, SARAF, MZT1, RHEB, ATP1B1, RPL9, NFU1, TPM3, RPLP1, NAGK, TUSC3, RPL4, PIP4K2C, MANBAL, ARPC5, NRAS, PLA2G15,
COPG1, NLN, MTFP1, RWDD3, PREPL, PLD3, DNAJA1, DYNC1LI1, FOXG1, DTD1, GABARAPL3, EPHA4, PSMD1, ATRNL1, EIF4B, PKIG, TRPC6, IDO2, ULK3, PDZRN4, CACNA1H, GLRX2, PTGER3, PSMD14, FLOT1,
DUSP6, CAMK1D, KLF5, STX2, DAPK1, NEURL1B, GDA, RPRML, SLIT1, LYRM4, MORF4L2, FGFR1OP2, OVOL2, FKBP3, NCBP2, CHD3, RILPL1, NSMF, UNC13B, FAM81A, NUDT19, TMEM215, GCNT2, PITPNB, ANKRD35,
TLE4, ANO2, YWHAE, RRP7BP, LAPTM5, TSC22D1, SHISA4, ATP6V1C1, WNT9A, PGAM1, CETN3, CALM3, PDZRN3, BECN1, XYLT1, NR2E1, CD34, SLC25A46, PRR7, ICAM5, MMAB, COX7A2L, VPS53, CNPY3, PCSK5,
RXRG, CRYM, H2AJ, PAK6, FBXW5, BZW1, LURAP1L, GAS5, DECR2, UBE2B, TMEM44, EGR3, SEC14L2, RTN4RL2, HTR3A, PSMC2, MRPL30, STXBP6, EXOG, SEC23A, EIF4E, ADAMTS13, MOB4, FKBP1A, RPL31,
PPP1R1A, EMX2, PRKAR1A, SNAP47, LHX2, SSBP2, TYROBP, TMEM9B, FKBP1C, COPS4, VPS50, PTP4A3, DSEL, BEX3, EMX2OS, CADM2, THRB, VTI1B, KCNG1, AACS, KCNF1, NECAB2, DGAT2, SERINC1, SSTR4,
FHL2, CAPZB, RAMACL, NGF, TOMM40, CNTNAP3B, TMEM50A, ARPC1A, STX12, CCT6A, NTSR1, ZMAT2, SRR, HSPA2, CRCP, PSMA5, MN1, KCNMB2, ARSB, PLPPR4, PTPRG, ELOVL4, ARHGAP1, DNAJA2, YJEFN3,
ASS1, MET, RNF14, GLUL, ALDOA, TALDO1, SLC35F1, CDKL4, DDX54, NIPSNAP3A, SLC7A4, FILIP1, MPP2, DKK3, EFCAB6, PLK2, EIF4A1, G3BP2, NRN1, ACTR2, DBN1, EXOC6, ALDH1B1, BEND5, RAB1B,
SLC26A4, SLC25A4, ELP5, PAM, HSP90AB1, CNTNAP3, RTN3, TOMM34, ADCK1, RBM24, VAMP7, TPGS2, CNTNAP3C, CAPZA2, ZBED5, ARHGEF28, OCIAD1, BABAM2, COBL, RAB18, SREBF2, MINPP1, PSRC1, GSTM5, VHL,
NEXMIF, DCTN5, HTR6, NXPH2, CRHBP, MYH7, BUD23, MEA1, MBOAT7, MDH2, MCHR1, USP5, ITSN2, DNAJC16, BMP3, CPNE4, PLAAT1, SNRNP25, EIF5AL1, TRPM4, EIF5A, EIF2AK1, TASP1, YWHAZ, HNMT,
ILDR2, DCAF6, CPNE7, WNT2, NCBP2L, DLX2, VOPP1, UBA1, VIP, RAMAC, CCT2, SLC24A4, STRAP, SYNPO, FYRD1, CYP7B1, MTPN, CALHM2, DOK4, ATAD1, KCNK4, ISLR2, GUK1, TNIP2, ARX,
GOT1, KCNV1, RUNX2, PCYOX1, ARHGDIA, SCAMP1, MEF2C, PPP1R2, TBC1D10A, SQSTM1, ARMCX3, ARPC4, DOK6, RAB40B, ELP2, CSF1R, PFKL, MAP9, HTR1F, HK1, OTUB2, RXFP1, ROBO3, TPI1, TIPRL,
MRTO4, COPS7A, TIPE3, SBDS, TADA3, GPS1, PGAM4, FAM163B, FKBP8, PFN2, APEX1, TSHZ2, RNASEL, VDAC1, AP1B1, RBBP7, MRPL10, CX3CR1, CORT, TMEM63B, RPL17, UCHL3, JUNB, LRRTM2, KCNT2,
ZC3H15, TBR1, PPM1E, SLIT2, DYNLL1, ITPA, GABRA4, SEPTIN9, ANKRD45, RPS6KA4, IRF8, SH3RF1, KLHL7, LYRM7, RPL3, RRP7A, GAPDH, CAP1, THNSL1, IL18, RAB1C, SGSM2, CEP19, FDFT1, HGF,
DRC1, KLF10, LEFTY2, NSA2, TENM4, NME1, PPP3R1, ITM2C, ARPC2, RUVBL1, PPP1R9A, RPL12, CST3, DUSP3, PRPS1, POLR2G, PARVG, KRT20, LRRC28, NAP1L1, DCTN3, MIR22HG, PPP2R2A, WNT1, ARMC10,
KCNJ4, PIM2, ENC1, SH3KBP1, NME7, CX3CL1, ACP1, FYTTD1, SKIL, UBR7, SLC48A1, UBE2E1, ACTG1, NPY1R, ATP6V1H, EVC2, DDN, DRG1, FTH1, MCTS2, MAP2K1, ATP6V1A, GLOD4, TRIM35, CDK5,
OSTM1, PDHA1, SSR2, SAE1, LY6E, CAMKV, KEAP1, ADAMTSL2, RGS2, ARF1, CAV2, RAB40A, NPNT, PPA1, STRADB, RAB11A, SCN3B, BUB1B-PAK6, LMO4, TNFRSF25, OLFML3, THBS4, PXDN, ANKRD63, FEZF2,
ALOX12B, PTK2B, ATP6V1D, CHMP2B, DLX1, GSTM1, RGS11, ABR, PPP1R2P1, MCTS1, CCDC32, DR1, PRICKLE1, NPY5R, ACSL5, CHP1, WBP11, SLC25A14, BASP1, MYO5B, STN1, HMGCS1, SIRT3, PCMT1, GREM2,
EPHB6, ZFP64, TENM3, LPL, FAABTP, ERI3, OTULINL, RAB40AL, CDC42, DLX6, KALRN, GABRB1, MMD, RAE1, VPS35, RBFA, GOLT1B, RPRM, NPY2R, FBXL2, SNX10, CHCHD4, TBCK, RGS14, KPNA1,
GORASP2, RRAGA, SUB1, PSMD2, HID1, PCYT1B, CDKL2, UTP4, PIK3R4, HSPA8, LMO3, NPAS2, TOP1MT, GABRA5, GLRX, DLX5, LHX6, NPTX2, RASL10A, PSMD7, ATP6V1B2, HPCA, PTER, CTXN1, LZTR1,
ANKMY2, TCERG1L, SYT17, RPL37, HSPH1, REEP1, TOX, PPP1R2B, LRRC10B, C1QB, KRT12, HACD3, PSMD12, SORBS2, PPP2R5C, CCDC124, GPR88, AP2M1, VMP1, EPHX4, NSG2, OSCP1, KHDRBS3, PRDX6, CHRM1,
LNPK, ELFN1

Gene list: type of organism
